Porcine parvovirus Kresse: curated Gene Ontology annotations
Source: UniProt-GOA
Evidence codes: ISS sequence or structural similarity

ATP hydrolysis activity (molecular function, GO:0016887)
- NS1 (Initiator protein NS1): enables, ISS

host cell nucleus (cellular component, GO:0042025)
- NS1: located in, ISS
